Organism: Homo sapiens
Source: GTRD 20.06 (part 4 of 4)
Method: at least one ChIP-seq meta-cluster of the factor in the promoter, -1000 to +100 bp from the transcription start site

Bound genes, continued:
ATP9A, GRK2, SYNGAP1, TRIM54, CNTD1, AVL9, LRP1, COL4A4, STIM2, LOC100131496, ENSG00000239911, ACVR2B, SIX6, ENSG00000253669, LRP6, PPP5C, KIFC3, ITGB1, SGF29, MIR7975, BLTP3B, TUBA1A, NPBWR2, LOC400622, SLC35D1,
ENSG00000259655, HOMER1, CCM2L, STAT5A, ZDHHC14, ENSG00000272438, ERFL, ENSG00000267642, RAX2, ZBTB42, NKAIN2, TPD52L1, PCDH18, ZNF775, UBL7, POGZ, GMPPA, NTMT2, DAPK3, TPGS2, UHRF1, KCTD5, PPP3CA-DT, GALNT11, ZNF333,
AC084018.1, AXL, SIDT1, C19orf12, DHRS4, MYOCD, CDH7, LFNG, AC100836.1, PARP8, ZKSCAN1, KLF10, OSBPL8, U2AF1L4, RIMS2, CARM1, PSMB9, AC104985.1, JAZF1, STARD5, GTF3C2, C1QTNF6, ENSG00000246323, ZNF71, ENSG00000176124,
TOB1, C12orf75, NIPAL4, SMARCA1, C1orf220, CA5B, CLDN15, ITGAV, MALT1, LGI1, MEAK7, TMEM51, ENSG00000277809, SLC9A5, ADGRF3, GINS2, LENG8, MMRN2, BIN1, POLR2H, SFTPC, OPRL1, SPAG9, SNHG28, ENSG00000267360,
CACUL1, LOC102723324, GK, NCOA6, ZNF697, SLC4A8-AS1, FAM234A, TLCD3B, AC107373.2, PNRC2, ENSG00000204055, FGFR1OP2, AC005753.1, MCTP1, PROX1, CACNG4, TIPIN, RAMAC, HAUS4, LOC101929270, HEATR1, KCNT1, EIF2S3, ODF2, GATA3,
AC012615.5, KCNAB2, EBF4, RMI2, NCOR2, NUAK1, SART3, PDCL3, FRS2, PRPF38A, MRPL20, SLC25A18, BX284668.6, LBX1, LINC00467, AC009120.2, CUL4A, PRSS36, LTA4H, BEX1, MIR6077, ENSG00000250344, PCDHB2, AL162591.2, SPATA1,
DMAC2L, FAM174A, TTC39C, TMX4, KLHL7, GTF3C3, PRKAR2B, ACSS2, GAP43, MRPL46, ANKRD20A5P, GSS, PEX14, DUSP9, MSH2, PHYH, CYP17A1, DR1, ZNF530, SPAG4, DOT1L, SPTBN2, NOL8, CAMSAP2, SPPL3,
RIPK1, VPS37C, CHILL1, SLC11A2, ENSG00000254553, BAHCC1, BEND6, NUDT14, ACOT11, TANK, IRF2, BEST2, ILDR1, SLC39A7, EPB41L4A-DT, RASSF2, PLCB2, DRC10, ENSG00000271853, FBXO5, NUFIP2, CC2D2A, PAPOLA, CCN3, CCHCR1,
ITPK1, UST, L2HGDH, ENSG00000268750, ARSJ, LOC124905092, ATXN2, HDDC2, ENSG00000204422, SKOR1, ZFHX2, INTS6, ACTL6A, IER5, GTF2A2, COX17, ZBTB20, SH3RF1, TMEM94, TAF1D, STEAP2, AC084125.1, ARHGAP19-SLIT1, OSTM1, DRC3,
SLC20A2, CHST3, H4C11, MRPL21, MINDY2-DT, MAP2K1, B3GAT3, TTC28-AS1, MYO1B, ENSG00000259164, WWTR1, ENSG00000261485, CXCL6, NDUFS8, CSPG4, PITPNM1, CEND1, CHAF1A, SESN1, MAN2C1, PRDM16-DT, PKIG, POP4, SLC16A6, GLCCI1,
DSG2, HNF1A-AS1, SHC2, SIN3A, KIF1A, PABIR2, SELL, SLC25A28, UBQLN1-AS1, NDC80, WWC2, APAF1, NUCB1, ENSG00000280129, ENSG00000279599, GTF2E2, ICE1, ENSG00000272921, JMJD6, DMC1, LINC02288, LINS1, RBPMS, MGAT4A, PLXNA4,
SYT2, ENSG00000279407, OS9, MRPS14, GSK3A, TEN1-CDK3, AC092143.2, SLC4A8, APEH, TIE1, RPS21-DT, ZNF566, COX16, OSR2, DUSP14, SF3B4, FAM86B1, DCTD, ENSG00000249590, GJA1, SCAND3, RTN1, RPL37A-DT, MIR4270, TAMALIN,
MTX1, UCHL5, ZNF516-AS1, AC114730.1, CD99P1, DSP-AS1, GPATCH1, IMPA2, CTBP2, SEPTIN7-DT, AP000350.5, TAF6L, SUCLG2, ENSG00000272677, CWC27, MIR4314, POLG2, R3HDM2-DT, PHF7, ZBTB41, GFOD3P, LAMB1, TNNC2, ENSG00000250564, CISD2,
MANSC1, HIBCH, ADGRB1, MYH10, URM1, UBE2E3, ZNF440, TRIB1, SLC4A1, PRADC1, FTX, ESAM-AS1, TEX9, NPTN, ZBTB9, NFKB1, LRRC51, BACH2, SGK3, AQP4, HNRNPU, SMAD5, NEU3, KLC4, PPP1R12C,
ENSG00000244239, METTL6, SEC23IP, CTNND1, MAK, GAS5, KCNH4, TCAP, PDZD11, CNTNAP1, BCL2L2, ENSG00000259498, AC009133.4, GSN, GDF9, APC, ENSG00000279441, AL121917.2, RN7SL473P, LMNB1, KIF3B, OAZ1, MTA1-DT, CSRP2, JTB-DT,
MIR548AL, ARHGAP19, PMS2P1, RBM43, VSNL1, REXO1, ZNF75A, LRRC71, MOXD1, EYA4, ZYG11B, TRPS1, UBA2, SPG21, SLC22A31, TYRP1, TRIM11, BMS1, MEX3A, CCDC57, ALG1, LRRC42, ENSG00000259753, DYRK1A, SCN9A,
TADA2A, FAM50A, MAST1, LINC00240, SEPTIN11, STK25, PIK3C2B, GGA1, GGT1, ZNF148, CEP170, AC008406.3, LINC02594, WWC2-AS2, RPL27, ENSG00000257520, THAP3, OXSM, GAS1, DDX3P2, KCNJ5, PPP1R8, AC092720.1, PDE4D, LNP1,
HSPA2, TIMP1, NCOA7, KIF6, HDAC3, ENSG00000283010, LOC124904048, ENSG00000273106, ATG16L2, ZNF429, AL451085.1, DLGAP5, BNIP3, MARCHF6-DT, LHX4, PLPP4, DDX19A, ENSG00000282840, AC005256.1, ENSG00000258325, IDH1-AS1, SOBP, ENSG00000273299, SYT3, PDE6D,
RN7SL698P, SOD2, GAS1RR, PMM1, CNOT3, KDM5A, PGBD2, NXPH4, CRADD, CPLX2, TNNT1, ITPRIPL2, MLKL, AC073389.1, NDUFAF6, SH3D19, ALG3, COPS3, CNEP1R1, AP001469.1, ZNF12, ATP2A1, NDUFB11, LLGL2, SOCS5,
BNC2, AJUBA, REEP5, SRP68, GMDS, TNFRSF4, TRMU, HSD52, DCUN1D2, HSPD1, LEKR1, UBR3, SMG7-AS1, ABR, DYNC1LI2, CLASRP, SELPLG, HECTD3, ENSG00000234688, MTA1, PLEKHG5, PRSS33, DBT, ATP8B3, PIM3,
SURF6, CDC37, OGG1, LRRC8B, ATP5MC2, PLA2G4E-AS1, LMBRD1, ATAD1, POLR3A, AP001107.5, TENM4, SLC35E4, CUL3, DLL4, CERS4, PTPN23, LYSMD4, CPT1B, NDUFC2, RAB3IL1, ENSG00000244619, SEC14L5, PTPRG, ENSG00000266473, MIDEAS,
KANSL1L, HDGF, MYH11, AKAP2, EIF2B3, CNOT4, ENSG00000280040, SACK1B, TMEM92, ENSG00000283332, ZNHIT1, GPR35, UGDH-AS1, FOXC2, DENND4A, WNT7B, DENND2A, KRTAP5-14P, PSTK, NDRG2, AKAP5, SSBP3, GRWD1, TMEM141, CARHSP1,
ENSG00000223791, KIRREL2, NECAB2, AC008443.4, MYCBP2, FOXA3, SLC12A5-AS1, HSPA12A, AC079305.1, AC010735.2, LOC102724019, MZF1, KCNQ2, ALDH3A2, ZNF569, MTHFD1L, DIPK1A, PIP4K2B, NUDT21, PLAUR, DNAJC14, CNP, PSMG4, COL25A1, CD63,
TRIM2, ENSG00000223508, AC010198.1, OSBPL3, HNRNPUL2-BSCL2, ENSG00000124593, NSUN4, CPB2-AS1, AP001628.2, SMO, ENSG00000280161, KCTD3, DIP2A, VSTM2B-DT, MIR4505, MON1A, VWA7, A2M-AS1, AC018653.1, PDCD10, AL354861.3, LOC124903931, RPL3, NOSIP, NR2E1,
ENSG00000197182, NXT1, WDTC1, BTF3L4, SRRM2-AS1, NDUFC1, TRIM59, CSF1, ENSG00000276100, BSN, SOCS3, ENSG00000280367, DCAF16, STOML1, ZDHHC1, ENSG00000237352, RAD21-AS1, PVR, EYA1, USP21, NLGN2, AC090844.2, ENSG00000283208, ENSG00000231561, ZSCAN20,
TXNDC15, NKAPD1, ZNF286B, RPL12, ENSG00000273870, FGF12, FAM227A, GRPEL2, GABRP, PROZ, CCDC137, SEMA6C, PIERCE1, DNAJA2, CSNK2B, IRGC, RUNX2, CIDEB, RPL5, SPOCK2, METTL23, AC004803.1, ATP6V1G2, COMMD2, AC005785.1,
FGFRL1, CCSER1, GRB10, RAD51, MCM3AP, ARHGAP21, MATN2, TCAF1, MIR4733, KANK1, GPRASP2, FGF21, ENSG00000205971, EYA2, PHC2, MLLT6, OLFM1, E2F6, PLEKHO2, RPS15A, MT2A, SDSL, SLC8A2, CNTFR, MPP2,
ENSG00000258101, ZNF667, NARF-AS2, INO80, E2F7, SMTN, CNOT12, ARFGEF2, ZFP90, NFXL1, STAG1-DT, CUL7, ENSG00000216775, EPB41L3, NUPR1, PATZ1, COPZ1, MIR6835, ENSG00000280138, ENSG00000237980, ENSG00000228288, MARK1, COL13A1, BET1, AL645941.1,
TRPC4AP, LRRC4, EEIG1, DDX42, RABAC1, PCP4L1, KASH5, LDHB, SH2D4A, ADRM1, GSE1, AC114956.3, PIGO-AS1, RNF130, TOX2, SMC1A, MGAT4B, SELENOH, TXNDC11, HNRNPC, CPA6, KRT15, LINC02965, AC026316.2, CHRM3,
UNKL, ZNF287, CSK, AMER3, DLEU2, BRI3BP, ENSG00000274430, ENSG00000237854, SCIN, ENSG00000227492, LSG1, STAC, SHROOM1, COPS7A, FKBP9, HPS4, ENSG00000228918, KDF1, SERP1, HLA-DPB1, CORO2B, ZNRF1, FAM241B, TLX1NB, STK35,
SPTBN4, MORN3, MIGA1, LINC00662, PPP2R3C, SEC22B, BABAM1, AKTIP, RNF122, GRHL3, GALNT7-DT, MYCBPAP, MSI2-AS1, YPEL3-DT, LINC02202, PHACTR4, SLC31A1, PMAIP1, CMBL, TVP23B, TPP2, CITED2, KDM3A, DMTN, RNA5SP481,
DSC2, DTD2, ANAPC7, COX7C, TRMT2A, ENSG00000243501, CISTR, ENSG00000272502, WDR1, C21orf58, PEPD, NREP, SCAF8, POU2F1, PPM1J, ZNF736, NR3C1, SRPRB, SLC9A1, CARD10, PLXDC2, STIP1, LSM11, RAP1GAP, GNG8,
AFF4-DT, GABBR1, GOT1, DHX8, MIR150, DDIT4, ENSG00000236269, ZFYVE1, DAZAP2, CHD2, SPEG, PTPRH, PRKG2, DBN1, EWSAT1, NOL7, ENSG00000213204, PKNOX2, KIT, UBE2I, LOC105372705, OSBPL5, ENSG00000253133, STAT2, NFIB-AS1,
ZNF625, RSPH4A, APOBEC3D, AC142472.1, DBI, ACOT7, LOC107985020, TMEM95, PITPNC1, MBOAT1, AC022182.1, DACT3-AS1, RAB4B, HOXD11, ZNF318, ZNF471, PIGQ, HSD17B1-AS1, DUSP1, AC017083.1, VILL, RPL37A, MAP2K2, NACA, NCLN,
RAB22A, CREM, CFAP57, RAB12, EXOC4, LANCL2, APCDD1, ADRB1, PPDPF, RAD51D, CALD1, WNK3, ENSG00000227934, ENSG00000276609, SYNGR4, LUZP1, PPFIA1, JRK, SMARCA2, KATNAL1, NRN1L, KEAP1, TPBG, NGFR, LOC105372430,
AC116021.1, SUGT1P3, CRYZL1, NUDT15, PIP4P1, ITGB3, WDR25, BRD7, ENSG00000260678, HDLBP, LINC01970, FBXL14, SPECC1L-ADORA2A, NRF1, ENSG00000227036, CCAR1, ENSG00000273049, CHSY1, ZAN, SLC16A13, TLNRD1, CRIP3, NEUID, ENSG00000259424, CBLL1-AS1,
PIK3CD-AS2, DEDD2, TBC1D5, LINC03235, LUC7L3, NKX2-5, ENSG00000272694, CSPG4P13, ACTR1B, AC104532.2, IDNK, CACNA1G, MAPT, NARF, TMEM50B, LTBP3, DGLUCY, FNDC11, DDHD2, ODAD2, PARP1, GPX1, OAS3, TSPAN5, ZNF821,
PTPN9, CDH24, SNORA17A, PUSL1, ENSG00000124224, ENSG00000112541, AC105020.1, CUEDC2, STX6, ERGIC3, MZT2A, AC087276.2, TNRC18, MAGED1, PILRA, CTPS1, CTTNBP2NL, CEP41, TRAPPC6B, RTKN, UGP2, NKIRAS2, ENSG00000223804, DMTF1, MADD,
ENSG00000244286, SOX6, HS3ST1, RAB5A, SOX9, MPC2, ARL5A, AC018653.3, ADCY7, ENSG00000248503, TAGLN2, ALPL, PSTPIP2, LIFR-AS1, ONECUT2, TPGS1, EPHB3, IL10RB, AC005726.2, PTP4A1, CCDC12, TMEM254, PAIP2B, KHNYN, PKD1L2,
N4BP2L1, ZRANB3, TMCO6, NEDD4, HEMK2, CDH2, ELAC1, PHF12, TUBA8, ZNF780B, AL512604.3, ENSG00000269303, P3H1, Telomerase-vert, RNF103-CHMP3, ANAPC11, ENSG00000253552, AC068025.1, DUSP16, TMPO, HECTD2, RFX1, GIT1, POU4F2, TEP1,
PPFIA2, CBX6, WDR90, MCIDAS, ENSG00000272663, MYL11, CEACAM16-AS1, NECAB3, AP001267.2, LNCTAM34A, VPS13B, RUVBL1-AS1, MPST, TRAJ57, INO80C, RNF121, FOXN2, RNF207, ACAD10, PALD1, LOC645967, MYO1C, CUEDC1, CD81-AS1, IL18BP,
E2F5, TAF1, LOC105373888, FOXRED1, NLRC5, FMNL1, METTL15, SHC4, IFRD1, PHF3, RAMP2, MAPK8IP3-AS1, TOR1AIP1, HDAC2, WNT2B, SCARB1, PRH1-PRR4, AC010624.2, FOXP4, GOLGA2, SLC44A3, TEX2, UQCR10, TTC9-DT, IFI30,
PAQR5, SERPINB6, ADGRG1, CDK5R2, KCNH2, ENSG00000230091, ZNF670, ENSG00000229766, ENSG00000251467, NRIP1, AKAP12, IKBKB, CFAP298-TCP10L, RUNX3, ENSG00000186301, DHODH, ZMYM1, AP2M1, BEND5, LMCD1, PPM1H, DUT-AS1, FKRP, CTIF, ENSG00000249898,
MPZ, FBXL17, MIR548AU, LINC00589, SNRPB, RMND1, AC116667.1, SAXO3, PRM3, TMED5, BAIAP2, MIR3912, SLC19A2, ZNF391, ENSG00000255159, TEF, RRP8, HADHA, DCHS2, IDI1, SEMA4D, ANO8, PEX6, ZDHHC5, PRRG1,
ENSG00000249240, TBX1, TLN1, ENSG00000258963, FSCN1, MPPED2, ERICH6B, FLJ33534, YTHDF3, AC012508.1, LOC124904522, FSBP, MEGF6, AF129075.2, INTS13, PTPRD-AS1, LOC124909376, HSPB6, HSPE1, LITAF, GPRIN1, ENSG00000274775, ENSG00000277718, RAB4A, CRACR2B,
HIBADH, AC110285.6, BCS1L, MORF4L2, ENSG00000253553, MECR, TPI1P2, RPLP0P10, PRKCZ, GPRC5A, ENSG00000267422, SYTL2, LOC101927702, MFSD6, MYPOP, PSMB8, ALCAM, RN7SL2, CFAP36, CASKIN2, RAB8A, MRPS18B, GMEB2, ENSG00000213250, MIR96,
RIC1, SRP54, ZNF8-DT, LYPLA2, KLHL2, ENSG00000275559, ENSG00000240050, CT66, ENSG00000263082, ZNF709, PCID2, CASK, PACSIN3, AC002094.4, SCAF11, NEXN, UBAC2-AS1, SLC16A4, HCFC1R1, SNRPA, GPANK1, TNRC6B, PIP4K2A, CHUK, AC010504.1,
DYRK3-AS1, IPO9-AS1, PRR14, MED31, KCTD7, SLC22A23, LUC7L2, PTK7, RNVU1-34, RHOQ, DCAKD, NEUROD2, CD164, MAPK7, MBD2, PTPRM, PUS1, CORO2A, RHBDF1, ARID5B, OSER1, FBN2, UBASH3B, AL353771.1, ING2,
FZD2, SNORA21, IGF2BP1, RPUSD3, CYP39A1, SCD5, SPTBN1, RNF32-DT, DUSP4, ENSG00000283619, EPX, LINC01762, PRORP, NOP2, TTC41P, IQSEC2, FOXRED2, RHOBTB2-AS1, SLIT2, ROCK1P1, ENSG00000267173, GPBP1L1, MSC, SLC71A2, SKA2,
CPNE7, SERPINI1, AL121672.3, ENSG00000223725, FOXJ3, ATP11C, MSL3, SNX7, EMD, PRKAG2, B3GALNT2, LOX, AP1B1, AL139286.2, AC105137.2, PTPN18, PITHD1, ENSG00000231154, SLC48A1, PALM3, AC130343.2, TAF5L, SCO2, GADD45A, ERFE,
MRFAP1L1, TEAD3, EI24, ELAPOR1, CAPN7, ATP6V0B, AAGAB, PHC1, ZBTB20-AS4, ANK2, FLRT3, POLD2, MAGOH-DT, FMNL3, DGCR8, SVIL, MED14, FBXO16, JPX, HDGFL3, SNHG19, SUN1, ENSG00000224321, ELAPOR2, TIAL1,
PTOV1, DNAJC5, ACTN1, WIPI1, ATP8B1, TMCC2, ENSG00000224505, ENSG00000267598, EBI3, RNY3, ENSG00000265451, SUCO, FOXA1, PLEKHG2, AC106789.1, THOC2, PRKAR1A, ENSG00000280277, TAOK2, FAM133B, AC005229.4, ZNF792, CFAP276, PROSER1, ST7-OT4,
SPRED1, NEIL1, WNT5B, AKAP11, SPINT2, VPS37B, ENSG00000258117, NUP155, AC004771.3, SCUBE2, LOC101928525, PLXNB3, RTN4IP1, FTO, RPS6KA1, JADE1, UBB, NUMA1, PSMG2, FSTL3, ZFAND6, ENSG00000263934, ZCCHC14, PTGR3, RUFY2,
PAQR5-DT, ENSG00000236216, UBE2E2-DT, EOLA2-DT, MAP2K4P1, TTBK1, KCNJ2-AS1, TRAPPC12, NT5C, YJU2B, NPEPPSP1, TGIF2-RAB5IF, AKAP14, GLE1, CAAP1, PTGIS, METTL21A, SPRED2, TLCD1, INHBA, LINC02709, UBE2W, SIK2, KLK15, XPO1,
TECR, MIR4727, ENSG00000279069, IMMP1L, AL162258.2, DNMT3B, LYPD5, ENSG00000154874, ENSG00000249740, HMGN2, LCNL1, NHSL1, C3orf80, C3, LINC02454, MTMR10, ZNF521, RRM2, ORMDL1, SMIM10L1, RAPH1, ZNF674, PPFIBP2, ENSG00000229291, LRFN4,
VPS13A, ABCG4, PAFAH1B2, RAD52, SPACA6, CAPS, NOS3, SIX2, CLSTN3, PIAS2, RUSF1, PSD, ZBTB44, ADAM19, ENSG00000151611, FAM13A, DMKN, ZFP82, SOX21, PCOLCE-AS1, ADNP, ZNF25, HINT1, GXYLT1, STMN3,
COQ8A, TUBG1, MIR3913-1, SGMS1, KCTD17, FBXL19, AP002770.1, TEX264, GGA3, GNB2, HBM, KATNAL2, DDIT4-AS1, ENSG00000257718, ENSG00000272250, ENSG00000260469, GMPR, SAMD10, EDF1, ATP5MC1, RNU6ATAC, KCND1, LGALS1, TRMT112, CHRNB1,
CAPZA1, MAP3K3, IRF2-DT, ZBTB11-AS1, FBXO30, SYT11, SLFN11, CDK10, CALCR, VAMP5, ENSG00000259826, CPNE6, ENHO, TPM1, AC139493.2, CNNM1, ENDOD1, RRAS, DENND4C, AP001062.2, C6orf58, N4BP3, RRP1, SLC16A7, ENSG00000198106,
CTDNEP1, ENSG00000257545, GPC6, P3H2-AS1, RALGDS, CALM3, SLC22A15, NTS, THAP5, NEDD8-MDP1, NRG1, RBM38, PPP1R9B, RNU5F-1, RNF146, PTGFRN, CIMIP6, CADPS2, ATAD2, ADAM17, INTS6-AS1, HLA-C, SDHAP2, COL4A3, VEGFC,
GAD1, H2BC26, CBR3, URB2, KIRREL3, NDUFS2, COQ10B, EXOSC6, DERA, TFE3, AL157400.5, NKX2-1, ADCK5, FAM47E-STBD1, SLC7A7, SLIT3, AC005920.1, BRSK1, KIAA0232, ENSG00000267147, RFC2, PPP1R13B-DT, AC051619.7, CORO1C, PANK2,
PAXBP1, SMIM19, PREP, PRXL2A, AC008403.3, F2, DCLK2, FAM169A, TET1, SMPD1, TSPEAR-AS1, MUC22, PPP1R18, JRKL, TEAD4, AC013480.1, AC011466.1, DMRTA2, TBC1D9, TSSK3, RUSC2, TTC31, ANKRD33B, PES1, FBRSL1,
TIAF1, EHD1, TPM3, KMT2C, TIMM17A, NPW, HMGB1, ENSG00000236153, TTBK2, ENSG00000141858, BMPR1B, TRAF4, ENSG00000267280, RBBP4, AC010980.1, ZMYND10, ENSG00000234690, VARS1, AC012676.1, TP53INP1, AHCYL1, PIK3CA, CDC50A, LGALS8, LMO1,
MDN1, PIK3R2, SMIM22, ENSG00000267519, SNX6, ASPHD1, IL23A, ENSG00000224093, ENSG00000260352, PDXDC1, MIEF1, LOC105371712, NPRL3, EEF2KMT, LINC01128, CFAP77, OLA1, SLF2, NTSR1, ZC3H15, SP1, SRGAP2C, UCK2, DCHS1, PLOD1,
AL049874.3, RNF135, AP000892.1, TRIM52, MSH3, CCDC88B, JADE2, ACTN2, FLT4, S100A13, ENSG00000275437, LOC105376892, WFDC2, CYP27B1, DCAF15, GDF15, LINC01011, RBM26-AS1, TLE2, LGALS2, RBM12, LOC100506474, LHX1, ZNF865, EPS8L1,
ENSG00000163156, CPT2, CCDC34, CPM, UBL7-DT, EVA1A, TENT4A, IRF2BP1, HAPSTR1, RPGRIP1L, EIF1, CIMIP5, GNAS, ENSG00000256825, AC093523.1, VPS26A, PALLD, ZSCAN31, LARGE1-AS1, RNASEH1, RHEBL1, COG4, MMUT, HOXC-AS2, SELENOO,
TAPT1, HOXA4, ZNF470, AQP6, FAM8A1, AC051619.6, SNORA48, LONRF1, HCRTR1, MAP3K15, AL391069.3, ELL3, ZNF706, ENSG00000233255, SNCAIP, MXRA7, LACTB, NAALAD2, AURKC, CX3CL1, MCTS1, AC099524.1, LOC403312, GRK3-AS1, RCC1,
GPR146, ATP6V0A1, MAN1A1, GTF3C2-AS2, SYNRG, NDRG4, ALX1, TMEM191A, ENSG00000267629, PCBP4, URI1, CDK2, WLS, SLC22A17, CNOT1, ZNF225-AS1, EEF1G, ENSG00000230866, AC121338.2, LRP5, OSBPL9, FAAP100, ENSG00000214433, AP001178.1, SCGB1A1,
CRX, GSK3B-DT, AGAP2-AS1, CSGALNACT2, PCBD2, PRKCH, EMC6, NUP43, S100A4, AC020659.2, ADGRE5, ENSG00000278050, OFD1, RPL24, SLFN5, ENSG00000280132, BASP1, MKNK1, ARMCX4, CFAP74, COL6A4P1, EBF2, FBLIM1, MRPL9, SLC16A9,
LAMTOR5, ENSG00000232046, ENSG00000230641, ING5, ITGB5, SGCA, ARMC5, AL354811.1, HOXC10, CSRNP2, SLC38A7, FAM185A, USP45, DYRK4, MED25, ENSG00000273129, INSYN2B, FAM86HP, ENSG00000256717, AL449266.1, CHSY3, LINC01638, LRRC27, AKAP1-DT, AMN,
DDIT4L, DOK4, RCOR3, EMP3, ELF2, SYNGR3, FAM111B, ZNF280D, MB, CDKN2A, SMAP2, EFCAB6-DT, RBBP7, YBEY, CDC42BPG, ARF3, TRARG1, GPR55, ENSG00000270876, MYLK3, PCDH9, EFHB, TMEM59, NR2F1-AS1, FOXD3,
MYH9, ZNF875, RAB28, RNVU1-31, FBXO38, SLC43A1, DMXL2, RNU6-920P, FLVCR1, ENSG00000257433, SLC16A2, CYB561, EAF1, DOK7, SELENOOLP, BMP4, TENT5A, STYK1, AS3MT, ENSG00000159239, GTF3C4, CKLF-CMTM1, TXLNG, CCL4, ALDH1A2,
ZNF382, RBM14, ZNF436, ARL3, PTGR2, RAVER1, ORMDL3, NOL4, MEN1, ENSG00000267506, SPEN, ENSG00000258982, LOC646012, ZNF362, TESK1, SDCCAG8, ENSG00000280607, RPL17P39, UROS, DHX40, CRIPT, S1PR5, RO60, ENSG00000186184, VPS9D1,
RERE, SCYL3, ELK4, TSPAN33, DIS3L-AS1, TMEM39B, KLHL21, NHSL3, ABCD1, MICOS10-DT, AGPAT4, ENSG00000260156, RTEL1-TNFRSF6B, TMEM52, FHOD3, DNAJC6, KAT6B, TAL1, NUP153, TIGD7, WWC1, ANKIB1, CTNNBIP1, GPR137B, C6orf89,
AC013565.3, SYVN1, ZCCHC24, SH2B2, NAA38, PRR11, AC067930.1, ENSG00000255354, GSK3B, AC099508.1, TGFBR2, SHANK1, PRELID1, SOX13, AC090607.5, RDX, LRRC63, FLJ38576, ZNF544, RBPJ, JUP, LMBR1L, MIR615, HMX2, GGNBP2,
LRTM2, SETDB2, SNCG, ARNT, YWHAQ, RHBDD1, KLHL20, AC098850.2, FGFR1, MINDY3, ENSG00000264289, RNU6-40P, SLC12A5, CD27-AS1, BCAR3, ASH1L, FERMT2, AMDHD1, ENSG00000267395, UFSP1, TWIST1, LOC105373496, TRADD, HMGN4, BBS2,
ENSG00000260874, ENSG00000253917, RCBTB1, DDN, CLP1, MIR6124, OSGIN1, HRC, ENSG00000279593, CDIPT, XXYLT1, ZNF286A, ENSG00000236021, ENSG00000282718, DCTN1, CHST9, FAXC, DNAJC16, ACBD3, CEP57, CACNA2D1, ITPRID2, NOL4L, HYCC2, EIF3H,
FAM76B, SLC1A3, ITK, BSDC1, DCLRE1B, DPM3, HNRNPL, TXNIP, ASNSD1, EPHX4, ATXN3, MAN2B2, ENSG00000231160, DUSP7, PCAT19, RPL37, SLC2A12, KBTBD11-AS1, AL360268.1, RFTN1, RAD50, PRKAA2, MAP1B, AC018553.2, ENSG00000214145,
ECH1, RGS9, ANKRD11, LOC101927608, FOXS1, OBSCN-AS1, WDHD1, HSD11B1L, RNF213-AS1, SAMD11, GNL3L, LINC01816, NBN, C1orf50, PRPF40B, FIRRE, INCA1, ROR1, CDYL2, ZFAND2B, MPP3, CCT7, TDP2, ENSG00000250622, ETV3,
FTSJ3, IL32, TAB3, RHNO1, MSN, HLA-E, ENSG00000231916, TRAPPC9, RAB27A, ENSG00000238045, SIGLEC6, LRATD2, PIAS3, FBN1, ADAP2, CHEK1, ENSG00000246877, YPEL3, GCSH, ZBTB12, AL136361.1, LINC01750, KIZ, GBA1, COG7,
KPNA3, XPO4, PCDH7, TBCD, SLC12A4, ENSG00000269032, SLAMF8, SHISAL2B, POU3F2, POU2AF3, P3H2, ENSG00000273341, OLIG1, RASGEF1A, SOWAHB, TSNAX, RAB34, ZNF260, RPRML, LOC124904795, ARC, TGFBR3L, ZNF490, AMZ2, MYO1F,
ZNF181, LEMD1, ADA2, TAB2, ITPKC, DCAF5, BEND3, ENSG00000253582, HEG1, UBE2L3, MT-ND4, PANK3, KLHL27, PHF21B, GLYR1, CTF1, CREBBP, SP4, THOC6, TSLIG3B, CHTF18, ZNF787, B3GNT3, AC006058.3, ENSG00000261071,
EXOC8, FAM86DP, ENSG00000227482, GALNT2, TEDC1, SLC33A1, PPP2R5A, APTR, LMNA, ENSG00000267432, TBC1D4, ENSG00000251675, TFG, ZNF778, SYNGR2, ENSG00000255330, SRRT, CASP7, TLE3, GRIN1, FP565171.1, ENSG00000271474, MRNIP-DT, ENSG00000263709, C5AR1,
FUCA2, GNA13, MYO10, RCHY1, SYNCRIP, DDX41, MIR629, PYGM, MATK, CAPN11, CNN3, BLOC1S1, PLAA, ARIH1, PPP1CC, SNTG2-AS1, CARD8, KIRREL1, ENSG00000279491, CTCF, MED17, CD58, UGDH, SYDE1, FBXO27,
RYR3-DT, RHOG, TBC1D2B, GHRHR, PTPRA, AC006538.3, KIAA2012, SLC38A1, ERCC6L2-AS1, PAPLN, TTC5, KCNC3, FNDC1-AS1, SALL1, BNIP3L, STX12, ZNF652-AS1, HMX3, NHSL2, IGLC5, ZNF738, ABHD12, PIH1D2, AL160313.1, ACYP1,
CES5A, LAMC3, ZEB1, ENSG00000230373, CFAP206, FKBP5, PLEKHG4B, ZNF503-AS1, LOXL3, FAR2, AGPAT1, AL021707.1, MEX3B, ST7L, RAB23, C18orf54, ENSG00000213160, AC090589.2, RN7SL105P, HIPK2, AC010761.6, CARS2, ZNF462, SCG3, WDR17,
FA2H, UBOX5, KAZALD1, TNFSF12, KRT7, MIR4710, MED13, ENSG00000271335, H2BC5, PAMR1, NOL10, ENSG00000263627, RAPGEF2, INPP5A, TADA2B, LOC124903667, HMGXB4, FNBP4, ZNF202, TNFRSF1A, ENSG00000269755, CNTN4, KMT2B, MIR6089, MYBPHL,
ENSG00000224311, NCBP2, HMGCS1, PYCR2, SLC25A35, SMIM14-DT, ITGA6, EEPD1, RRBP1, ENSG00000260806, LINC03051, THAP10, SLC2A1, ANO4, SAP130, ENSG00000188002, AC034102.6, THRA, SLTM, ZNF8-ERVK3-1, POLR3D, CKAP2, AL360181.4, ZNF767P, BASP1-AS1,
SLCO2A1, ZNF25-DT, ZBTB7C, ENSG00000258539, PIGF, KRIT1, MEMO1P4, ENSG00000241464, PRR5L, MIEN1, ARHGEF11, STXBP6, MYBL1, BAG3, TMEM120B, FOXP2, ENSG00000283515, L1CAM-AS1, AC092117.1, LINC01833, ANAPC2, PLPBP, MTA2, MTHFR, AC079447.1,
CDKL3, ENSG00000258777, EXD1, MIF4GD, BCRP2, CDC42EP4, RAP1GDS1, LINC00910, TIPARP, AL392046.1, SMG6, YME1L1, CDC40, AIG1, PIP5KL1, CASQ1, ST8SIA2, FKBP10, FER, TAF1B, RGS7, N4BP2, SLC44A1, GHET1, KCNJ4,
CASP8, ENSG00000261717, CAMLG, CHST10, AC131235.3, SKIL, ZNF627, MAP1LC3B, TACO1, ADIPOR2, PRRG2, URGCP, AFMID, LINC02901, BTBD10, TRIM46, CRYM, SEC62, FBN3, ZNF34, AC120498.9, SNHG29, PTGES3L, TRAF5, AC243547.2,
FBXO28, MMAB, ENSG00000271380, MACROH2A2, KCTD1, CCDC9, RASSF8, MYO5B, FCHO1, ZC3H12C, MYO15A, GAB2, TRIM33, ENSG00000261147, ARAP1, PTPRB, GET1, IZUMO4, TERC, C1QL3, ZNF579, GAS2L1, CSNK1E, ZBTB40, GTPBP2,
TAPBP, ITFG2, BLVRA, TRIM15, UBQLN4, ENSG00000238268, TMEM123, GRAMD4, SCNN1D, ZNF536, IFI6, CKLF, ACVR1B, ACYP2, RELL2, PACSIN1, NPEPPS, FOXC1, TMC6, ENSG00000159216, SLC25A20, ZNF587B, POLD4, TTC39A, SAV1,
DEAF1, NCSTN, SH2D7, PLXNB1, MOB3C, SLC29A2, ZC3H11A, ZNF629, MTCO1P20, CIDEC, ZNF331, ADK, TIMM22, THBS3-AS1, PAICS, PTPRU, SIL1, PDE9A, EDIL3, MARVELD2, MECOM, LINC03078, NIP7, IRX4, HERC3,
TBC1D8B, DANT2, DNAJB6, TDRD3, AP2A1, PPA1, ENSG00000237298, ITGAE, ARRDC1, CALML4, MYC, PLXNB2, PVT1, MCMBP, PPT2, ENSG00000279253, MIR22HG, FNTA, RGS14, FTH1, ADGRL2, ENSG00000272525, NELL2, LRCH4, AC024267.6,
AMIGO2, AAMP, CALCOCO2, GNAO1-DT, PHPT1, ASB6, MNX1, AMFR, ERICH6-AS1, SLC16A5, ST8SIA4, POLR3GL, NOVA1-DT, VAMP4, SPOCD1, MRPS26, HDAC5, FRAT2, CREB5, LINC00886, MAP4K4, KHSRP, ENSG00000272888, CHMP4A, NPDC1,
ENSG00000232445, PCK2, SNHG4, IWS1, AL844908.2, RND1, TAF4, CHCHD4, STK17A, CST2, BRIP1, ENSG00000255054, KCND3, AC093248.1, VSIG10, EOMES, LINC01686, UBE2D3, TPP1, MFGE8, ENSG00000275929, SLC22A4, CEP131, SLC35E1, ENSG00000277694,
SEMA3D, SIRT7, ABHD17A, RSRC1, CRIM1-DT, EXTL3-AS1, CALHM1, NSUN2, TRABD2B, HDIP1, ENSG00000273269, PUS10, RNU6-929P, DPAGT1, ENSG00000271361, MAP2K7, FGFBP3-AS1, IMP4, MDGA1, EIF4A1, KIF13A, ENSG00000256678, ENSG00000233723, INSYN2A, ALX4,
OTUD5, PLPPR2, KREMEN1

Factor: ZNF467 (zinc finger protein 467)
